# MP:0002686 globozoospermia

Organism: Mus musculus
Source: Enrichr library MGI Mammalian Phenotype 2017
Set type: genes associated with a phenotype

Genes (23):
- Gba2 (glucosidase beta 2)
- Kcnj6 (potassium inwardly-rectifying channel, subfamily J, member 6)
- Pms2 (PMS1 homolog2, mismatch repair system component)
- Pla2g3 (phospholipase A2, group III)
- M1ap (meiosis 1 associated protein)
- Jam3 (junction adhesion molecule 3)
- Ing2 (inhibitor of growth family, member 2)
- Brwd1 (bromodomain and WD repeat domain containing 1)
- Pick1 (protein interacting with C kinase 1)
- Csnk2a2 (casein kinase 2, alpha prime polypeptide)
- Tdrd5 (tudor domain containing 5)
- Ppp1cc (protein phosphatase 1 catalytic subunit gamma)
- Slc72a1 (solute carrier family 71 member 1)
- Sirt1 (sirtuin 1)
- Akap9 (A kinase anchor protein 9)
- Osbp2 (oxysterol binding protein 2)
- Gopc (golgi associated PDZ and coiled-coil motif containing)
- Cstf2t (cleavage stimulation factor, 3' pre-RNA subunit 2, tau)
- Katnb1 (katanin p80 (WD40-containing) subunit B 1)
- Smap2 (small ArfGAP 2)
- Kmt2e (lysine (K)-specific methyltransferase 2E)
- Tmf1 (TATA element modulatory factor 1)
- Cadm1 (cell adhesion molecule 1)
